Organism: Homo sapiens
Source: Harmonizome dataset Pathway Commons Protein-Protein Interactions
Set type: interacting protein
Association: protein-protein associations from low-throughput or high-throughput protein-protein interaction data
Measurement: association by data aggregation

Genes (5):
UCN CRH UCN3 APP UCN2

Gene set: CRHR2
corticotropin releasing hormone receptor 2. The protein encoded by this gene belongs to the G-protein coupled receptor 2 family, and the subfamily of corticotropin releasing hormone receptor. This receptor shows high affinity for corticotropin releasing hormone (CRH), and also binds CRH-related peptides such as urocortin. CRH is synthesized in the hypothalamus, and plays an important role in coordinating the endocrine, autonomic, and behavioral responses to stress and immune challenge. Studies in mice suggest that this receptor maybe involved in mediating cardiovascular homeostasis. Alternatively spliced transcript variants encoding different isoforms have been described for this gene.[provided by RefSeq, Jan 2011] (NCBI Entrez Gene Database, 1395)
Link: http://www.ncbi.nlm.nih.gov/gene/1395
